Organism: Arabidopsis thaliana
Source: Plant Cistrome DAP-seq (O'Malley et al. 2016)
Assay: DAP-seq on native, methylated leaf genomic DNA
Peaks: 856
Target rule: peak summit from 1,000 bp upstream to 200 bp downstream of the gene start

Genes with a peak near their start (320):
ABCB17, ACLA-1, ACLA-3, AGP11, AGP6, AKR4C10, AMT1;1, ARFA1E, AT1G02360, AT1G02610, AT1G02620, AT1G05700, AT1G06330, AT1G07175, AT1G09410, AT1G10180, AT1G10900, AT1G11320, AT1G13550, AT1G14990, AT1G16100, AT1G17450, AT1G17600, AT1G17610, AT1G17640,
AT1G19380, AT1G20380, AT1G20515, AT1G23510, AT1G23710, AT1G27180, AT1G28980, AT1G28990, AT1G29740, AT1G30780, AT1G33610, AT1G33880, AT1G36970, AT1G44020, AT1G45229, AT1G45238, AT1G45240, AT1G48070, AT1G48080, AT1G48640, AT1G49032, AT1G49870, AT1G50180, AT1G51370, AT1G51790,
AT1G51805, AT1G51850, AT1G51860, AT1G52200, AT1G53350, AT1G53366, AT1G53370, AT1G53635, AT1G54355, AT1G59570, AT1G59910, AT1G65481, AT1G65483, AT1G65486, AT1G65500, AT1G65845, AT1G65850, AT1G66780, AT1G67635, AT1G67930, AT1G69980, AT1G70810, AT1G71691, AT1G74300, AT1G80450,
AT2G01023, AT2G02520, AT2G04740, AT2G05140, AT2G08986, AT2G14878, AT2G15780, AT2G21840, AT2G21850, AT2G22650, AT2G23200, AT2G24130, AT2G27590, AT2G29995, AT2G32090, AT2G32520, AT2G33780, AT2G33890, AT2G33900, AT2G34930, AT2G35910, AT2G37440, AT2G37780, AT2G37820, AT2G39415,
AT2G39420, AT2G39580, AT2G39980, AT2G40113, AT2G42060, AT2G42110, AT2G43620, AT2G43630, AT2G44220, AT2G46915, AT3G01513, AT3G01961, AT3G02790, AT3G04721, AT3G06142, AT3G09480, AT3G09490, AT3G12900, AT3G13500, AT3G15357, AT3G18450, AT3G20380, AT3G21351, AT3G28480, AT3G46280,
AT3G48710, AT3G49370, AT3G50845, AT3G50860, AT3G51340, AT3G51440, AT3G53170, AT3G57700, AT3G57960, AT3G58600, AT3G58610, AT3G58720, AT3G58940, AT3G60290, AT3G62080, AT3G62988, AT4G00905, AT4G03460, AT4G12010, AT4G13500, AT4G14385, AT4G14390, AT4G15563, AT4G16630, AT4G20100,
AT4G20770, AT4G21240, AT4G22840, AT4G22850, AT4G24090, AT4G25580, AT4G26550, AT4G27852, AT4G30640, AT4G32360, AT4G34150, AT4G36945, AT4G38820, AT5G07135, AT5G08310, AT5G09630, AT5G10340, AT5G11970, AT5G18360, AT5G24040, AT5G25440, AT5G25450, AT5G28320, AT5G36925, AT5G39770,
AT5G41170, AT5G44090, AT5G44910, AT5G44920, AT5G49555, AT5G51800, AT5G54760, AT5G55100, AT5G55131, AT5G55600, AT5G55610, AT5G57230, AT5G58720, AT5G59680, AT5G59990, AT5G63168, AT5G65166, AT5G67411, ATB' GAMMA, ATL15, ATMND1, ATSAC1B, AUG1, BAK1, BIA1,
BPEp, CAD1, CAM3, CARB, CBL7, CERK1, CHI, CIPK13, CK1, CLPP5, CNGC3, CNX5, CRK10, CRK11, CRK26, CRK34, CRK5, CRK6, CW9, CXE13, CYP705A33, CYP705A6, CYP71B7, CYP76C7, CYP81D3,
CYP81D7, DABB1, DEL3, ECA2, EDA8, emb2746, EP3, EPF1, ESP, EXO70C2, FCLY, G6PD4, GER2, GH9B16, GH9B17, HEMA2, IOS1, IRT1, IWS1, LECRKA4.1, LHT7, LOV1, LSF1, LUH, LUL3,
LUL4, LUT2, LYK5, MAPKKK14, MLO14, MPK17, MPK2, MSRB2, MVD1, MYB41, NAC001, NAC044, NAK, NiaP, NIP3;1, NodGS, NPL41, NTMC2T4, OCT6, OGG1, OVA5, PBL1, PDE337, pEARLI4, PEN2,
PERK9, PLL2, PLL3, POLA2, PP2-B6, PPI2, PR4, PROPEP3, PROT2, PSAD-2, PSK6, PUP8, RABA1e, RHS19, RPM1, RPS2, RRS1, RTL1, SCPL19, SDH2-3, SLY2, SOBIR1, STOP1, STT3A, SULTR1;1,
SWI3C, TAF4B, TCP20, THO7, TI1, TOP3A, TRFL3, TTA1, UPS1, VAP27-1, VSR5, VSR6, WAKL4, WAKL6, WAVH2, WRKY19, WRKY29, WRKY35, WRKY47, ZIP2

Regulon: WRKY30 binding targets
Family: WRKY
Product: WRKY DNA-binding protein 30
GEO sample: GSM1925708
